meiotic chromatin reorganization variant
Caenorhabditis elegans, WormBase phenotype annotations

Animals differ from control animals in the length of or mechanics of the steps that culminate in the preservation and subsequent disassembly of the synaptonemal complex, the specification of bivalent arms, and proper cohesion of sister chromatids.

Identifier: WBPhenotype:0001967
Parent terms: is a meiotic chromosome organization variant

Genes whose perturbation gives this phenotype (3):
- F56C9.12 (ncRNA): (allele) WBPaper00032269
- lab-1 (Long arms of the bivalent protein 1): (allele) WBPaper00032269
- gsp-2 (Serine/threonine-protein phosphatase PP1-beta): (allele) WBPaper00032269
